# UDP phosphatase activity

Organism: Xenopus tropicalis
Source: Gene Ontology annotations
Aspect: molecular function
Evidence codes: IBA biological aspect of ancestor

Catalysis of the reaction: UDP + H2O = UMP + phosphate.

Genes annotated directly: enables, IBA (7):
entpd4, entpd8, entpd1, dynlt3, entpd2, entpd3, entpd7

Identifier: GO:0045134
Synonyms: UDP phosphohydrolase activity; uridine-diphosphatase activity
Parent terms: is a nucleoside diphosphate phosphatase activity
